Organism: Xenopus laevis
Source: Alliance of Genome Resources disease annotations
Evidence codes: IEA electronic annotation

Associated genes (1):
- hps5.L: implicated via orthology, IEA based on HPS5 (Hsa)

Disease: Hermansky-Pudlak syndrome 5
A Hermansky-Pudlak syndrome that has material basis in homozygous mutation in the HPS5 gene on chromosome 11p14.
Identifier: DOID:0060543
Synonyms: HPS5; HPS5-RELATED CONDITION; HPS5-RELATED DISORDERS
Parent terms: is a Hermansky-Pudlak syndrome
